Gene set: GOBP_SYNAPTIC_VESICLE_EXOCYTOSIS
Species: Mus musculus
Database: MSigDB 2026.2.Mm, GO biological process
Description: synaptic vesicle exocytosis
Exact source: GO:0016079

Members (125):
- Fbxo45 (F-box protein 45)
- Rab11b (RAB11B, member RAS oncogene family)
- Ppp3ca (protein phosphatase 3, catalytic subunit, alpha isoform)
- Slc4a8 (solute carrier family 4 (anion exchanger), member 8)
- Prepl (prolyl endopeptidase-like)
- Syt12 (synaptotagmin XII)
- Sv2b (synaptic vesicle glycoprotein 2b)
- Cdk5 (cyclin dependent kinase 5)
- Snap23 (synaptosomal-associated protein 23)
- Stxbp5 (syntaxin binding protein 5 (tomosyn))
- Cplx3 (complexin 3)
- Rph3a (rabphilin 3A)
- Efr3a (EFR3 homolog A)
- Sptbn2 (spectrin beta, non-erythrocytic 2)
- Cacna1b (calcium channel, voltage-dependent, N type, alpha 1B subunit)
- Wnt7a (WNT family member 7A)
- P2ry2 (purinergic receptor P2Y, G-protein coupled 2)
- Cacna1d (calcium channel, voltage-dependent, L type, alpha 1D subunit)
- Prkaca (protein kinase, cAMP dependent, catalytic, alpha)
- Napb (N-ethylmaleimide sensitive fusion protein attachment protein beta)
- Erc1 (ELKS/RAB6-interacting/CAST family member 1)
- Syn1 (synapsin I)
- Htr1b (5-hydroxytryptamine (serotonin) receptor 1B)
- Syt2 (synaptotagmin II)
- Lrrk2 (leucine-rich repeat kinase 2)
- Rab3a (RAB3A, member RAS oncogene family)
- Cacna1a (calcium channel, voltage-dependent, P/Q type, alpha 1A subunit)
- Stx11 (syntaxin 11)
- Syp (synaptophysin)
- Grik5 (glutamate receptor, ionotropic, kainate 5 (gamma 2))
- Calm2 (calmodulin 2)
- Rims3 (regulating synaptic membrane exocytosis 3)
- Doc2g (double C2, gamma)
- Syt11 (synaptotagmin XI)
- P2rx7 (purinergic receptor P2X, ligand-gated ion channel, 7)
- Braf (B-Raf proto-oncogene, serine/threonine kinase)
- Syt4 (synaptotagmin IV)
- Kcnh1 (potassium voltage-gated channel, subfamily H (eag-related), member 1)
- Git2 (GIT ArfGAP 2)
- Napa (N-ethylmaleimide sensitive fusion protein attachment protein alpha)
- Bcl2l1 (BCL2-like 1)
- Snap47 (synaptosomal-associated protein, 47)
- Calm1 (calmodulin 1)
- Dvl1 (dishevelled segment polarity protein 1)
- Syngr3 (synaptogyrin 3)
- Sv2c (synaptic vesicle glycoprotein 2c)
- Stx1b (syntaxin 1B)
- Prkcg (protein kinase C, gamma)
- Stxbp1 (syntaxin binding protein 1)
- Cplx1 (complexin 1)
- Stx4a (syntaxin 4A (placental))
- Rims2 (regulating synaptic membrane exocytosis 2)
- Calm3 (calmodulin 3)
- Rab5a (RAB5A, member RAS oncogene family)
- Fmr1 (fragile X messenger ribonucleoprotein 1)
- Syt9 (synaptotagmin IX)
- Erc2 (ELKS/RAB6-interacting/CAST family member 2)
- Rimbp2 (RIMS binding protein 2)
- Stx19 (syntaxin 19)
- Stx2 (syntaxin 2)
- Cplx2 (complexin 2)
- Cask (calcium/calmodulin dependent serine protein kinase)
- Git1 (GIT ArfGAP 1)
- Syt10 (synaptotagmin X)
- Snapin (SNAP-associated protein)
- Osbpl2 (oxysterol binding protein-like 2)
- Atp2a2 (ATPase, Ca++ transporting, cardiac muscle, slow twitch 2)
- Unc13b (unc-13 homolog B)
- Prkcb (protein kinase C, beta)
- Rph3al (rabphilin 3A-like (without C2 domains))
- Ppfia3 (protein tyrosine phosphatase, receptor type, f polypeptide (PTPRF), interacting protein (liprin), alpha 3)
- Sv2a (synaptic vesicle glycoprotein 2a)
- Vamp1 (vesicle-associated membrane protein 1)
- Brsk1 (BR serine/threonine kinase 1)
- P2rx1 (purinergic receptor P2X, ligand-gated ion channel, 1)
- Pfn2 (profilin 2)
- Dtnbp1 (dystrobrevin binding protein 1)
- Gpr151 (G protein-coupled receptor 151)
- Cadps2 (Ca2+-dependent activator protein for secretion 2)
- Cacna1e (calcium channel, voltage-dependent, R type, alpha 1E subunit)
- Htr1d (5-hydroxytryptamine (serotonin) receptor 1D)
- Prkca (protein kinase C, alpha)
- Vps18 (VPS18 CORVET/HOPS core subunit)
- Cacnb4 (calcium channel, voltage-dependent, beta 4 subunit)
- Rap1b (RAS related protein 1b)
- Snca (synuclein, alpha)
- Trim9 (tripartite motif-containing 9)
- Snap25 (synaptosomal-associated protein 25)
- Syt1 (synaptotagmin I)
- Fbxl20 (F-box and leucine-rich repeat protein 20)
- Cspg5 (chondroitin sulfate proteoglycan 5)
- Tprg1l (transformation related protein 63 regulated 1 like)
- Stxbp5l (syntaxin binding protein 5-like)
- Prrt2 (proline-rich transmembrane protein 2)
- Syt8 (synaptotagmin VIII)
- P2rx2 (purinergic receptor P2X, ligand-gated ion channel, 2)
- Otof (otoferlin)
- Doc2b (double C2, beta)
- Nlgn1 (neuroligin 1)
- Synj1 (synaptojanin 1)
- Stx1a (syntaxin 1A (brain))
- Unc13a (unc-13 homolog A)
- Npy (neuropeptide Y)
- Syt7 (synaptotagmin VII)
- Npy1r (neuropeptide Y receptor Y1)
- Syt5 (synaptotagmin V)
- P2ry4 (pyrimidinergic receptor P2Y, G-protein coupled, 4)
- Snap29 (synaptosomal-associated protein 29)
- Stxbp3 (syntaxin binding protein 3)
- Cadps (Ca2+-dependent secretion activator)
- Ppfia2 (protein tyrosine phosphatase, receptor type, f polypeptide (PTPRF), interacting protein (liprin), alpha 2)
- Rims1 (regulating synaptic membrane exocytosis 1)
- Syt13 (synaptotagmin XIII)
- Rab3gap1 (RAB3 GTPase activating protein subunit 1)
- Ncs1 (neuronal calcium sensor 1)
- Unc13c (unc-13 homolog C)
- Dnm1l (dynamin 1-like)
- Rap1a (Rap1a member of RAS oncogene family)
- Doc2a (double C2, alpha)
- Stxbp2 (syntaxin binding protein 2)
- Cplx4 (complexin 4)
- Reln (reelin)
- Vamp2 (vesicle-associated membrane protein 2)
- Rims4 (regulating synaptic membrane exocytosis 4)
- P2ry1 (purinergic receptor P2Y, G-protein coupled 1)
